Organism: Rattus norvegicus
Source: Alliance of Genome Resources disease annotations
Evidence codes: IEA electronic annotation

Associated genes (4):
- Rtn1 (reticulon 1): implicated via orthology, IEA based on Rtnl1 (Dme)
- Rtn2 (reticulon 2): implicated via orthology, IEA based on RTN2 (Hsa)
- Rtn3 (reticulon 3): implicated via orthology, IEA based on Rtnl1 (Dme)
- Rtn4 (reticulon 4): implicated via orthology, IEA based on Rtnl1 (Dme)

Disease: hereditary spastic paraplegia 12
A hereditary spastic paraplegia that has material basis in mutation in the RTN2 gene on chromosome 19q13.
Identifier: DOID:0110765
Synonyms: autosomal dominant spastic paraplegia 12; autosomal dominant spastic paraplegia type 12; RTN2-RELATED CONDITION; SPG12
Parent terms: is a autosomal dominant disease; is a hereditary spastic paraplegia
